# primary cilium

Organism: Homo sapiens
Source: Harmonizome dataset COMPARTMENTS Text-mining Protein Localization Evidence Scores
Set type: cellular component
Association: protein-cellular component associations from automated text-mining of biomedical literature
Measurement: association by text-mining

A cilium found on many different cell types that is typically present in a single copy per cell. A primary cilium may have a variable array of axonemal microtubules and may or may not contain molecular motors. (Gene Ontology, GO_0072372)

Genes (513):
PKD2, SMO, KIF3A, SHH, PKD1, IFT88, RHO, GLI2, PKHD1, GLI1, GLI3, NPHP1, ABCA4, RPGR, OFD1, CEP290, ARL13B, BBS4, TMEM67, SUFU, GUCY2D, INVS, ROM1, MERTK, IFT20,
AHI1, PTCH1, RAB8A, NPHP4, SSTR3, EVC, RPGRIP1L, RPGRIP1, RPE65, COA8, EVC2, KIF7, KIF17, NEK8, GUCA1B, CNTLN, ARL6, CC2D2A, PRPH2, ALMS1, PRCD, MKS1, PCDH15, ARL3, BEST1,
IHH, TULP3, ODF2, CEP164, RCVRN, TMEM216, NPHP3, PKD1P6, VHL, TTC21B, RBP3, IFT140, MYO7A, IFT57, BBS10, LCA5, BBS2, RFX3, WDR19, KIF3B, KIAA0586, GRK1, RLBP1, BBS5, FOXJ1,
BBS12, IFT80, DYNC2LI1, TTC8, CDH23, LZTFL1, PKD2L1, GUCY2C, RP2, B9D1, TTBK2, CFAP52, NPR1, ARF4, DYNC2H1, EXOC5, GPR161, CSPP1, BBS1, IFT172, GLIS3, PKD1L1, RAB23, NRL, MCHR1,
FAM161A, MAK, VIPR2, CRX, TMEM237, B9D2, RDH8, DYNC2I2, TBC1D32, C2CD3, NEK1, IFT56, JADE1, IQCE, CATIP, PCARE, EFCAB7, TTC17, ARHGAP36, CFAP418, CNGB1, PDE6G, RFX1, FRMD6, IMPG2,
PRKCSH, INPP5E, IFT122, DHDDS, TCTN2, CEP131, RFX4, PDE6H, OCRL, ADCY2, TUBA1A, EVI5L, IFT52, AIPL1, GALNT11, GALNT16, NEK9, TBC1D30, TRPV4, PDE6A, BBS7, FAM161B, SDR9C7, CLTRN, VANGL2,
POC1B, TMEM138, GPC5, ANKMY2, GPR37L1, CTSD, SPOP, WDR35, SCLT1, ATP8A2, DYNC2I1, NIN, HDAC6, ASAP1, C10orf90, RDH12, CEP83, GAS6, XPNPEP3, PDE6D, RGS9BP, MFGE8, GLIS2, IFT43, HTR6,
USH1C, PCM1, CCDC13, CETN2, CYS1, DZIP1L, MKKS, LRAT, HNF1B, INTU, TTLL6, SDCCAG8, TCTN3, TBCC, ELOVL4, RP1, DVL3, KCTD17, IFT25, INPP5A, FZD6, CEP97, CNTN1, CEP170, GPBAR1,
CERKL, KNCN, PCNT, ARL13A, BICC1, SAG, DRC4, TRIP11, CDK20, GAS1, ROPN1, UNC119B, RP1L1, MTOR, TNPO1, KIF3C, CEP295, HYDIN, OPN1SW, SUSD4, TMEM231, PDE6B, KIF27, SYNE2, TCTN1,
ASMT, NCALD, PKD1L2, SCARB1, NOTCH1, ARL2, ONECUT1, TRAPPC3, ANKS6, PDZD7, UNC119, IFT54, ADCY6, CEP162, UFSP2, POF1B, CEP41, CNGB3, DZIP1, CETN1, SPZ1, GLIS1, NEDD9, CPAP, PTCHD3,
SSX2IP, ATP6V0D1, RTTN, OPN1LW, NPFFR2, IFT38, CEP72, RILPL1, DPCD, CEP89, SCARB2, ARL2BP, AXIN2, PKD2L2, ATP6V1F, PITX2, CEP43, CDHR1, DVL1, PDGFRA, IFT22, CD36, PROM1, RRH, RD3,
DVL2, ATP6V1E1, GPR88, FZD3, CBY1, CILK1, AURKA, RAB10, CNGA3, TUB, DCX, GUCA2A, CFH, ANO2, WHRN, RSPH9, PRICKLE2, PDC, ODAD3, SFRP1, SAXO6, WWTR1, VEGFA, TBCCD1, ARTN,
PDE6C, DCDC2, SNX10, TBC1D7, CHM, IQCB1, TRAPPC8, NPY5R, CDKN2A, PARD6A, HOOK2, GNB5, RGS9, MCHR2, MATN3, UMOD, NUBP1, FUZ, GOLGB1, RILPL2, S100B, AGTPBP1, PEBP1, KIF24, GUCA1A,
THEMIS, INSM1, FOXD2, SSTR5, DYNLT1, NUBP2, CRB1, PLK1, USH2A, STRC, STRCP1, TSC2, ADGRV1, DNAAF11, RFX2, SFRP2, PDE4C, CABYR, VANGL1, ANKRD6, ANXA13, BBS9, AQP2, HTR7, DNAAF1,
NME8, ZBTB17, ADAM9, TJP1, DNAH5, ADCY3, OXR1, HAP1, RUNX2, KIZ, C3, MREG, TBX6, NME7, STK38L, XYLT2, GLUL, CSNK1E, CEP120, SEMA4A, BEST2, RAB11A, GFAP, ANKH, WNT11,
GNAT2, IFT27, ATP6V1H, PPP1R12A, HGFAC, PARD6B, NPY2R, SEC63, FGF13, TTL, ARFGEF2, DIDO1, NCAN, FBF1, CALM2, CALM3, CALM1, BRWD1, ADAMTS5, EXOC6, PLK4, RTN2, AANAT, RABEP1, FGFRL1,
STAU2, UFM1, FGFR1, NINL, MPP3, COBL, EFHC1, IRF6, FHL1, SPAG6, MYO6, CRYBA1, S100A1, LEFTY2, GFI1B, ITGA8, MFRP, USH1G, PRPF31, PLEKHB1, FGFR4, RDH5, CYP26B1, NOTO, GRB14,
MARCHF7, YWHAZ, ACVR1, RBP1, SLC16A8, FGF2, NUB1, DNAI1, MAP1LC3A, RGS11, MYO3A, TUBGCP4, RFX5, RGS6, FGFR2, PARD3, ARR3, TADA3, FTCD, PLA2G5, CLN3, SLC24A1, BTNL2, PACSIN1, PPT1,
MYO15A, FOXA2, PROK2, MACF1, NME3, PALS1, GFI1, NME4, KCNJ3, STX8, SOX17, HES5, SIL1, ATP2B2, DCTN2, DLG3, CA2, TRPA1, NME2, AMD1, NUMB, DLL1, CDKN1B, LIG3, EZR,
PACRG, TOPORS, RHOD, SMC3, EEF1A1P6, CAD, OCLN, NECTIN1, GPR162, SLC51A, CETN3, ELANE, AMPH, ALB, SLC27A4, FGFR3, RAB18, ATP6V0C, SPTBN2, PRPF3, CLIC4, MMP8, BDNF, SMARCA2, CERK,
RAB11B, HMGCS2, PRPF8, FABP5, TEK, DAND5, ALS2, HNRNPM, PROS1, SLC30A3, INSR, GORASP2, RGS7
